Organism: Drosophila melanogaster
Source: FlyBase phenotype annotations (phenotypic class, or the anatomical structure affected)

Genes whose perturbation gives this phenotype (22):
- en (engrailed): en<CX1> PMID:9676197
- wg (wingless): wg<l-17> PMID:9676197
- hh (hedgehog): hh<8> PMID:9676197
- ex (expanded): ex<l2ey>
- sca (scabrous): sca<BP2> PMID:9043085
- ss (spineless): ss<D115.7> PMID:9573046
- btd (buttonhead): btd<XG> PMID:7915837; btd<XG> PMID:28306063
- vvl (ventral veins lacking): vvl<H599> (somatic clone) PMID:12702660
- Dll (Distal-less): Dll<5> PMID:28305467; Dll<15> PMID:28305467
- amos (absent MD neurons and olfactory sensilla): amos<Tft> (ectopic) PMID:12702684
- dpp (decapentaplegic): dpp<hr92> PMID:1618145; dpp<hr4> PMID:1618145
- lz (lozenge): lz<114> PMID:12555270; lz<ts1> (precursor) PMID:9808789; lz<114> (precursor) PMID:9808789; 2 more
- klu (klumpfuss): klu<212lR51C> PMID:9272953
- Lrrk (Leucine-rich repeat kinase): Lrrk<ex1> (increased number) PMID:27648340
- Orco (Odorant receptor co-receptor): Orco<2> PMID:15339651
- acj6 (abnormal chemosensory jump 6): acj6<1> PMID:8168375
- oc (ocelliless): oc<hs.PR> PMID:9676197
- ems (empty spiracles): ems<3> PMID:7915837; ems<4> PMID:1376248
- pb (proboscipedia): pb<Rev3.HSPB> (ectopic) PMID:9215898
- Plp (Pericentrin-like protein): Plp<s2172> PMID:15184400
- N (Notch): N<int.hs> PMID:9043085; N<int.Act5C> (somatic clone) PMID:9043085; N<X81K1> (somatic clone) PMID:9043085
- Eip93F (Ecdysone-induced protein 93F): Eip93F<4> PMID:22308414

Further genes annotated to more specific terms (45):
- tilB (touch insensitive larva B)
- Kap3 (Kinesin associated protein 3)
- Rh6 (Rhodopsin 6)
- Pdh (Photoreceptor dehydrogenase)
- Dnaaf4 (Dynein axonemal assembly factor 4)
- ham (hamlet)
- santa-maria (scavenger receptor acting in neural tissue and majority of rhodopsin is absent)
- eys (eyes shut)
- twy (twitchy)
- ninaG (ninaG)
- rst (roughest)
- mir-279 (mir-279 stem loop)
- Amt (Ammonium transporter)
- sbb (scribbler)
- Or67d (Odorant receptor 67d)
- btv (beethoven)
- CAP (CAP)
- pdm3 (pou domain motif 3)
- Eb1 (Eb1)
- Rcd4 (Reduction in Cnn dots 4)
- pinta (prolonged depolarization afterpotential (PDA) is not apparent)
- Dnai2 (dynein, axonemal, intermediate chain 2)
- lush (lush)
- ato (atonal)
- nej (nejire)
- Klp68D (Kinesin-like protein at 68D)
- rdhB (retinol dehydrogenase B)
- Ir8a (Ionotropic receptor 8a)
- l(2)gd1 (lethal (2) giant discs 1)
- Or83c (Odorant receptor 83c)
- DCX-EMAP (Doublecortin-domain-containing echinoderm-microtubule-associated protein)
- Cby (Chibby)
- Ubr3 (Ubr3 ubiquitin ligase)
- CG42699 (uncharacterized protein)
- Cad99C (Cadherin 99C)
- shi (shibire)
- slo (slowpoke)
- rn (rotund)
- Snmp1 (Sensory neuron membrane protein 1)
- Or47b (Odorant receptor 47b)
- Osi23 (Osiris 23)
- Cep89 (Centrosomal protein 89kDa)
- Klp64D (Kinesin-like protein at 64D)
- ana3 (anastral spindle 3)
- dco (discs overgrown)

Phenotype: antennal sense organ
Any sense organ (FBbt:00005155) that is part of some antennal segment (FBbt:00000009).
Identifier: FBbt:00005806
Synonyms: antennal sensillum
Parent terms: is a sense organ; part of antennal segment
Child terms with annotated genes: larval antennal segment sense organ (4); embryonic antennal sense organ (3); adult antennal sense organ (46)
